microvesicular hepatic steatosis
Mus musculus, Mouse Genome Informatics, Mammalian Phenotype annotations of single-gene genotypes

a less common form of hepatic steatosis characterized by accumulation of multiple small lipid droplets giving the cytoplasm a foamy appearance without displacing the nucleus in affected hepatocytes; causes include tetracyclines, acute fatty liver of pregnancy, Reye's syndrome, and hepatitis C

Identifier: MP:0031116
Synonyms: microvesicular steatosis; small droplet steatosis
Parent terms: is a hepatic steatosis

Genes whose perturbation gives this phenotype (34):
- Acad8 (acyl-Coenzyme A dehydrogenase family, member 8): Acad8<m1Ytc>/Acad8<m1Ytc> PMID:21659959
- Acadl (acyl-Coenzyme A dehydrogenase, long-chain): Acadl<tm1Uab>/Acadl<tm1Uab> PMID:9861014
- Acadm (acyl-Coenzyme A dehydrogenase, medium chain): Acadm<tm1Uab>/Acadm<tm1Uab> PMID:16121256
- Acox1 (acyl-Coenzyme A oxidase 1, palmitoyl): Acox1<tm1Jkr>/Acox1<tm1Jkr> PMID:9624157; Acox1<tm1Jkr>/Acox1<+> PMID:8798738; Acox1<lampe1>/Acox1<lampe1> PMID:21760938
- Adcyap1 (adenylate cyclase activating polypeptide 1): Adcyap1<tm1Nms>/Adcyap1<tm1Nms> PMID:11579206
- Adk (adenosine kinase): Adk<tm1Bois>/Adk<tm1Bois> PMID:11997462
- Agpat2 (1-acylglycerol-3-phosphate O-acyltransferase 2): Agpat2<Gt(OST438470)Lex>/Agpat2<Gt(OST438470)Lex> PMID:21051554
- Ahr (aryl-hydrocarbon receptor): Ahr<tm1Bra>/Ahr<tm1Bra> PMID:8692887; Ahr<tm4.1Bra>/Ahr<tm4.1Bra> PMID:18660548
- Alms1 (ALMS1, centrosome and basal body associated): Alms1<Gt(XH152)Byg>/Alms1<Gt(XH152)Byg> PMID:16000322
- Bcs1l (BCS1 homolog, ubiquinol-cytochrome c reductase complex chaperone): Bcs1l<tm1.1Levp>/Bcs1l<tm1.1Levp> PMID:21274865
- Bscl2 (BSCL2 lipid droplet biogenesis associated, seipin): Bscl2<tm1.2Gliu>/Bscl2<tm1.2Gliu> PMID:21551454
- Cbs (cystathionine beta-synthase): Cbs<tm1Unc>/Cbs<tm1Unc> PMID:7878023
- Cthrc1 (collagen triple helix repeat containing 1): Cthrc1<tm1Vli>/Cthrc1<tm1Vli> PMID:23056600
- Decr1 (2,4-dienoyl CoA reductase 1, mitochondrial): Decr1<tm1Jkh>/Decr1<tm1Jkh> PMID:19578400
- Fstl3 (follistatin-like 3): Fstl3<tm1Alsc>/Fstl3<tm1Alsc> PMID:17229845
- Gck (glucokinase): Gck<tm1Ts>/Gck<tm1Ts> PMID:7553875
- Gstz1 (glutathione transferase zeta 1 (maleylacetoacetate isomerase)): Gstz1<tm1Jmfc>/Gstz1<tm1Jmfc> PMID:12052898
- Gt(ROSA)26Sor (gene trap ROSA 26, Philippe Soriano): Gt(ROSA)26Sor<tm1.1(CAG-Upp1,-GFP)Gp>/Gt(ROSA)26Sor<+> PMID:23355744
- Hadha (hydroxyacyl-CoA dehydrogenase trifunctional multienzyme complex subunit alpha): Hadha<tm1Jib>/Hadha<+> PMID:15887119
- Hmgcs2 (3-hydroxy-3-methylglutaryl-Coenzyme A synthase 2): Hmgcs2<em1(IMPC)Tcp>/Hmgcs2<em1(IMPC)Tcp> PMID:35421611; Hmgcs2<em1(IMPC)Tcp>/Hmgcs2<+> PMID:35421611
- Hsd17b13 (hydroxysteroid (17-beta) dehydrogenase 13): Hsd17b13<tm1Lex>/Hsd17b13<tm1Lex> PMID:29401633
- Iars1 (isoleucyl-tRNA synthetase 1): Iars1<em2Nsas>/Iars1<em2Nsas> PMID:37108118
- Lactb2 (lactamase, beta 2): Lactb2<Tg(Igh-Meis1)2770Amb>/Lactb2<Tg(Igh-Meis1)2770Amb> PMID:12374767
- Ldlr (low density lipoprotein receptor): Ldlr<tm1Her>/Ldlr<tm1Her> PMID:21690266
- Lepr (leptin receptor): Lepr<db>/Lepr<db> PMID:22118645
- Mc4r (melanocortin 4 receptor): Mc4r<tm1Lowl>/Mc4r<tm1Lowl> PMID:21906580
- Mthfr (methylenetetrahydrofolate reductase): Mthfr<tm1Rzn>/Mthfr<tm1Rzn> PMID:11181567; Mthfr<tm1Rzn>/Mthfr<+> PMID:11181567
- Pex1 (peroxisomal biogenesis factor 1): Pex1<tm1.1Sjms>/Pex1<tm1.1Sjms> PMID:24503136
- Phyh (phytanoyl-CoA hydroxylase): Phyh<tm1Safe>/Phyh<tm1Safe> PMID:19004801
- Pitpna (phosphatidylinositol transfer protein, alpha): Pitpna<tm1Vab>/Pitpna<tm1Vab> PMID:12788952; Pitpna<Gt(OST1152)Lex>/Pitpna<Gt(OST1152)Lex> PMID:12788952
- Pparg (peroxisome proliferator activated receptor gamma): Pparg<tm1Lja>/Pparg<+> PMID:15716267
- Ptger4 (prostaglandin E receptor 4 (subtype EP4)): Ptger4<tm1Bhk>/Ptger4<tm1Bhk> PMID:9363893
- Txnip (thioredoxin interacting protein): Txnip<tm1Jjy>/Txnip<tm1Jjy> PMID:16254043
- Wdr11 (WD repeat domain 11): Wdr11<Gt(Ayu21-KBW205)Imeg>/Wdr11<+> PMID:29263200
